# SMARCA2 (SWI/SNF related BAF chromatin remodeling complex subunit ATPase 2) (part 1 of 2)

Organism: Homo sapiens
Source: TFLink, small- and large-scale evidence

Targets (6933):
MED30, MPPE1, SLC35E4, GPR161, PPM1N, CDC26, CFL2, NPAS3, KMT5B, TNFRSF13C, SLC9A5, FAAP20, HIBADH, VOPP1, GLUL, MED17, FAM107B, GALK2, PLEKHM3, TSNARE1, ZNF524, ARHGEF3, ITPKA, SAXO1, PDGFA,
ZNF500, ROBO3, H2BC4, RAB2B, SOX12, CARMIL2, PHPT1, IDH1, NME6, CD164, TAF10, UBA52, VPS26A, LTAP1, LBHD1, SANBR, MCTP1, COX4I1, GOT2, CALM3, PTRHD1, HYOU1, LDB1, CINP, BBS2,
MRPL41, TGIF2, HEG1, BTRC, GOSR2, THAP1, ACTN1, C17orf67, CELF1, ENAH, ETV6, DONSON, ZNF236, TMEM187, DRG2, EPAS1, CRACDL, SEZ6L2, HNRNPD, ZNF367, PAQR4, IRS1, CCNL1, MCAT, SREK1,
AP3M2, ECHDC2, ZDHHC12, SPRY1, MOCS2, SS18L2, HCFC2, MRPL38, MIS12, EMC6, ERGIC3, NICOL1, ERP44, MIF4GD, TIGD1, STXBP6, MTFR1L, FCF1, PRKCA, PTPN23, LHX3, MANF, SLC4A11, REEP4, SPPL2B,
DNAJC13, NOL3, H2AC6, ANKRD12, PEDS1-UBE2V1, ATP6V1A, TECR, PPP1R3G, PRMT1, PGAM5, DCAKD, CHPF, MXD4, EPB41L2, COG2, GRWD1, TMT1B, ATP6V0E2, ECE2, FHL3, CRELD1, CD47, CTSA, CCDC24, YTHDF1,
MKNK2, ARIH1, FTL, AMPD3, HNRNPH3, ALKBH5, TIMM8B, SRP54, ZNF277, PDGFRB, SUMF1, CLN8, SLC27A5, EVI5, HIPK3, PFDN4, USP40, PCBP4, NELFA, ZNF135, TANC1, CKS1B, PPP6R1, SEC13, RHPN1,
DHX57, CHCHD2, ZNF213, QKI, SLC12A5, TTLL7, SEC11A, BICRA, RPUSD2, GKAP1, UBA5, SMCHD1, CENPBD1P, INAVA, PATJ, CCDC6, SEMA6A, WDR43, SUMO2, MOCS1, NEXN, NAP1L1, WDR62, CBX4, GMPR2,
LIPA, FAM187A, ANAPC2, SRC, TTC9C, SZT2, MAPK9, RBFOX2, ABHD6, ARHGAP1, WDR31, LDHD, GTF3C5, CENPP, GFOD1, OPRL1, EIF3H, HEY2, MRPS7, FILIP1L, ITFG2, GPC1, ARL15, QPCT, FDX2,
SLC6A20, SCLY, PNPLA6, PMS2, TBL3, GABRD, IL17D, MSI1, ZDHHC2, TPM2, DXO, FOXRED2, PCBP3, SLC7A6OS, ZNF775, RPTOR, MRPL21, CGGBP1, CHST13, NNMT, HS3ST6, PPP1R9B, PVALEF, DAPK3, TXNL1,
ZNF805, DST, DNAAF11, SLC27A1, KDELR3, GUCD1, TBPL1, TTLL4, CDKN1B, DTWD1, SELENOH, PTBP3, ADARB1, CTBP1, ZFP69, GAPDH, USP37, MRC2, FAM227B, PRAP1, STAMBPL1, ATP6V1G2, CSRP1, RGS20, PTH1R,
DUSP10, ASAP2, RUVBL1, NLE1, CYB5B, TMEM250, PLEKHG7, ERRFI1, CFAP69, MED1, PYROXD1, NAALADL2, RNF122, RNF214, RAPGEF5, SEC24B, MYO1B, CORO2A, PDIA5, CHMP2A, ASTE1, NCAPH, CENPT, PEX26, TAMM41,
ERMARD, PPP4C, PRSS27, TOP6BL, MLIP, WDR47, CENPX, ECSIT, MRTO4, SPPL3, SLC25A40, C8orf88, PTPRS, OSBPL11, ZNF266, MAPK8, TIMM9, ZCCHC2, KCTD17, YTHDF3, DRAP1, NUCKS1, ZFP62, CCDC159, FBXO36,
NAPG, KLHL24, PLEKHJ1, TTC39C, QRICH2, AP1S3, PIM1, MAP3K2, TRAK2, PTPMT1, SCO2, GDPGP1, FOSL2, SRSF2, KAT2A, YRDC, CRPPA, ANK3, SERPINE2, PWWP3A, HBEGF, LIMK2, ZNF484, SLC30A2, AGRN,
TUBA1C, RPS2, UBXN2B, ACTA1, GNE, SYAP1, GPD2, HSPE1, MYL9, HIPK2, HECTD1, MEMO1, DBNDD1, SLC66A3, ASAH1, ARHGAP17, KAT2B, OCEL1, NUDT5, UIMC1, TRIT1, BLOC1S3, MTF1, RIF1, THSD1,
TARBP1, PPA2, SH3D19, FAM110C, PRKD1, AXIN2, TNRC6A, PPCS, H2BC5, MAPKAPK3, CUL4B, POGZ, ZFAND5, ALG1, MIA3, SUPT5H, CRIPAK, PAM, ATP13A1, BCL7C, ZC3H13, PAX1, RERE, TMEM138, CYP46A1,
SEC63, AJUBA, ACVR2A, RIOX2, ZNF699, USP31, ANKLE2, APC2, CDC7, ENPP3, SLC25A48, HIBCH, QSER1, ATP6AP2, RPS26, SLC29A1, APTX, HDAC10, VPS52, WBP4, MTCH1, POMZP3, FLNA, METTL26, PPHLN1,
DPP9, DCTN1, PYCR3, NCMAP, PDE4D, KANK3, ATP2C1, CAMKMT, NEK11, CBX8, EPN1, PHF21A, CRADD, CMSS1, RNPEP, PARP3, EMILIN2, GAA, MRPS15, MAZ, CNOT12, CNN1, SNRPF, ZFPM1, EGLN3,
RMND1, BCKDK, ELAC2, DRAM2, SIL1, LYRM9, AKR7A2, S100A10, C6orf120, SYNGR2, GDPD5, EPC1, TRNT1, TMEM52, MIF, NHSL1, KREMEN2, ACYP2, ZBTB38, UBR4, TAF12, CYB5R4, NUBPL, YARS1, GSE1,
EARS2, MICU3, WARS1, ZNF12, FASN, PIP5K1A, ESYT2, MAP3K15, NDOR1, COBLL1, TTC4, ZBED6, ZNF507, DPY19L4, TDRP, C2orf15, JUND, RBM22, TMCC3, NUDC, HS3ST4, PAFAH1B1, PRCP, MSMO1, DNASE1,
KCTD2, MRPL44, SLC24A1, KLHDC3, TEX261, RNF217, PDCD11, IGFBP7, CCNE1, GCAT, TRIM7, DIPK1A, ACO1, ZBTB1, RPL27, SCAI, SLCO4A1, CYP20A1, PPP1R14C, EXT2, GMIP, MAFF, ANKS3, SCN9A, ZDHHC7,
PRKCE, HSP90AA1, MYOM2, MBD3, ABHD12, C1RL, SLMAP, EXOC3L4, LRPAP1, TMEM130, ACIN1, CAPN12, TNFRSF11A, CASC3, USP35, ABL2, GRID1, FOXJ1, RPS20, THAP9, MBD4, PRKCZ, MAPK11, APEX1, P3H3,
ITPRIPL2, KIAA0319L, TMEM63B, VTI1B, KDM5C, GAS2L1, PABIR1, PKIG, ICAM5, CTNNA1, CENPA, FBXW7, COMT, BET1L, PHLDA1, RHOH, SETMAR, ZNF148, ZC2HC1C, TBC1D10C, ARL2, CDK13, F7, SYNCRIP, SUSD2,
KIF15, ELK4, PCMTD2, PECR, RTL10, REEP1, RRP1, RAB37, MPP3, DLGAP4, GSTZ1, SLC44A2, CD63, GTF3C3, MYADM, CD2BP2, BBX, SLC30A3, LTB4R, IL6R, GNAO1, TMED8, ARHGEF6, POLD4, ASGR1,
ZBTB4, LYRM2, SLC35E2A, SMG1, USP32, RBM12B, DCUN1D2, CC2D2B, YBX3, EYS, CNTD1, WDR45B, COG5, MRPS34, UBE3D, RTEL1, ENPP1, AFDN, TSLIG3C, ATXN1, PIK3CB, SGPL1, ALDH9A1, OXSM, PPP1R13L,
MMP24OS, RNF146, CRK, TSLIG1, RNF6, RNF44, TACC1, SDAD1, EFNA4, BICC1, JADE2, UQCRH, ANKMY2, SLC44A4, NR1D2, OSCAR, AP1M1, NT5C, MYO10, KCNIP3, PLEKHM1, CDIP1, MMP25, ZNF821, MCM5,
ENO1, KAT5, MFSD1, FOXK2, PIAS4, TMEM260, RPL22L1, RPS17, DNAAF3, LINS1, SIRT2, TSC22D1, LRRC1, BAIAP2L1, TRIB1, ZFR, DGLUCY, DIAPH3, PRUNE2, CNTRL, DRC8, ARMH4, KARS1, GLCCI1, PRXL2A,
TLCD3B, TSC1, CYTH1, SKA3, PLD1, HHEX, ACYP1, TMEM132A, SLC25A45, TMEM169, AMDHD2, BCL2L1, TBCD, DDB2, TRMO, ATP5F1D, TTLL9, IL1R1, DLGAP3, EMC1, MARCHF8, SNAI1, ARSD, FGFRL1, NCK2,
LPIN1, GPBP1, STAT5B, CILK1, AGK, HBP1, ANO10, SLC22A4, C9orf78, ARPC2, MORN3, LSP1, TMEM242, TRIM26, PRR18, PPP1R21, SERTAD2, DHRS12, RAD9A, SPAG16, RETREG2, TRIP10, GGA3, DDB1, NFKB2,
DDHD2, CALM1, WARS2, ZBTB41, ME3, BCL2L2, GNB1L, USP24, ACAP2, MED29, TBCCD1, DUSP1, NEK8, GTF2H3, CTC1, RPL35, SSBP2, ZKSCAN8, FIGNL1, MTMR4, FAM168A, PNRC1, GTF2E2, GLT8D1, ZNF646,
GCHFR, TMEM68, ATP5MK, ATP5ME, GLI1, PSME4, ECPAS, INTS11, ABR, METTL25B, AMPD1, YBEY, COL5A1, ARPC5, RNF141, FBXO34, BTN3A2, GPSM2, CISH, KLF10, SLC22A17, NDRG4, HMG20B, BTF3L4, PROC,
GRAMD1A, PPP2R3B, AGO3, SPRYD7, WHRN, SLC35F2, SNU13, WASF1, ZXDC, SLC22A23, PIH1D2, TMEM182, PSD3, LIMD1, ZSWIM7, FBXO17, PLOD1, PPP1R18, MRM2, EIF2A, ASB1, SEC22B, PTPN2, COX5B, RNASEK-C17orf49,
TMUB2, ATAD3B, SLC9B2, LPAR1, SH2B2, ST3GAL1, LIMA1, RTKN, KRAS, ATP6V0A2, TFAP2A, TCF7L2, RP1, HS6ST1, CNEP1R1, ACAD9, MAL2, EME2, TMEM35B, ATP5PB, PPP1R8, GTPBP4, RCAN1, MTUS1, AHCYL2,
ATAD2, KLF2, SLC12A2, DMAC2L, RPS5, KCTD9, MBLAC1, STRN4, TAF4B, GCLC, POLR2M, SIN3B, TMEM167B, GTF3A, DSE, GRK4, H2BC13, CCDC66, DCAF7, MAPK6, ITGB1BP1, ETS1, TSTD2, PRMT5, PIGP,
MYLIP, LZTR1, AXIN1, WDR64, PLA2G6, PIGG, TGM2, UBL4A, EVA1C, ADISSP, TNK2, IRF8, RPS14, AZIN1, NUB1, RTF2, MOB4, FBXL17, NFKBID, JTB, PKP2, ODAD1, NOL6, KMT2D, ZNF146,
CPPED1, ZNF672, GLYR1, RPL13, OAZ1, BOLA1, TTC12, SELENOF, OGFOD2, C11orf24, FOXO6, ECHDC1, ROMO1, HARS2, BHMT2, SRSF1, LTO1, SRPRA, DHX38, KIFC3, CREB3L2, MIB2, BRD10, SP7, NIP7,
AKTIP, CSF3R, GABARAPL2, CCNG2, OLFM3, DR1, TINF2, SNX17, FBXO48, PHLDA2, TWF2, DNAH9, MST1, SSBP4, CLK4, NSFL1C, NSUN2, KXD1, MCL1, TMEM41A, SON, APBB1, KIN, SUPT20H, HDGF,
ITGB4, NAPRT, BNIP3, TLE6, CFAP210, KIAA1671, TNRC6C, EIF4G2, RNF103, POU3F1, KMT2C, PLS1, SLC25A22, NAIF1, CAPN2, BAD, GATAD2A, KIFC2, PDCD6IP, ARHGEF25, RPS25, ZKSCAN4, NAB2, ASB3, UTP4,
PTGIS, AMBP, CARMIL1, SPRTN, VPS28, RNF145, C1orf159, HMBOX1, ATP4A, NIFK, RSRC1, IMPA2, GPS2, SRRT, CCDC97, CEPT1, SACK1G, TMEM243, HES4, GAPVD1, RNF138, UBR5, LCORL, INTS9, FRMD6,
UBE2Q1, UTP18, MPHOSPH10, KLF3, SNX21, RABEP1, CREBRF, HIGD2A, AADAT, ADRA1A, ABHD17C, LRP3, WDFY3, TGFA, SMAD7, SCO1, ALDH1A2, THRB, JPT1, MBTD1, ANKZF1, SLC30A10, POLR1E, TPD52, ZC3H6,
IST1, MAPKAP1, C5orf24, ZSCAN5A, MICALL1, LSM8, WDR89, TMEM150A, UBQLN1, RNF111, CBL, AP2M1, NIPSNAP2, ANKFY1, UTS2, STX10, PANK1, SAP25, ATG10, FGFR1, EIF3B, NEK9, ZNF180, KATNIP, PRKRA,
CTSD, SLC36A4, MRAS, CDC27, ELAC1, ZBTB12, RPS3A, LMCD1, SLC46A1, NDST2, EMD, RAET1L, SLC39A13, PRR35, FSCN1, LATS1, C19orf38, DENND5B, G3BP2, FHDC1, COQ4, PSCA, ZNF511-PRAP1, WDR59, CNBD2,
NME2, TUFM, XBP1, MT-CO2, TAF1D, PIBF1, FBRS, SERPINB10, KLHDC9, CENPU, ISOC2, ZC3H15, GADD45GIP1, RFFL, GABPB2, STIP1, SELENOO, ZFYVE21, FARP2, POLR2G, CPSF1, TBL2, MED14, TMEM231, CD58,
ARHGEF7, TARS1, SAP30L, MGAT4A, CENPS-CORT, THADA, TPM1, STX1A, NPHP4, SLC15A1, SUN2, MYO9B, MED10, MIEF1, EFNA1, USPL1, LACTB, SULF2, BPTF, SEPTIN7, SMG7, DOCK7, ZMYND11, TERF2IP, DMTN,
ZNF664, ZFY, RRP15, LETMD1, PLCB1, ACAP1, OLA1, PLXDC1, CEP170B, MAPKAPK5, DDX39B, POLH, ZNF354B, COX15, TAF7, IL15RA, SCAMP4, PACSIN3, ATF5, ATP6V1E2, TGS1, EPS8, RFX7, RMP64, RBM4B,
NDUFA7, BCAM, SLC23A2, MCEE, AGBL3, HYAL3, NPTXR, PSMD1, UAP1, DDX49, CD320, C1orf21, RNF170, AP2A2, PTGES2, RIMS3, FAM117A, CEP55, PRKAB1, FHAD1, FGD6, RAD21, NFYC, ENDOV, GIN1,
WIZ, MEAF6, ZNF697, TRIM52, TPR, SETBP1, DCDC2, RCC1, WNK1, SH3RF2, LIMS2, OR6C70, TMEM18, BDKRB1, ZMIZ1, SLC7A11, HAS3, OS9, C5orf63, EIF4ENIF1, GJC2, ATP5F1C, VTA1, ATP13A4, SMURF2,
PHLDB2, SLC4A3, SVBP, USP3, GREB1, SEC14L1, BRD2, MRPL53, CTSO, MICAL1, FOXP1, SPOUT1, BAG2, UNC79, NPR3, PRRC1, ERLIN2, FOXQ1, PHF20L1, MCPH1, CXXC1, GRIN2A, RAMP2, COL9A2, CSTF3,
PHLDB3, CYP27A1, ZNF622, NLN, PEDS1, KIF22, DMAP1, COQ5, SEC22C, FAM76A, CTDSP1, ZNF780A, CDK17, COQ6, MAN2A1, DPH6, CARHSP1, BUD13, ERI2, PCBP2, ARMC5, ATXN2L, SMARCAD1, DNTTIP1, C8orf44,
MAF, OSGEP, PLA2G12A, HSD17B1, SLC4A4, KIFBP, ALDH3A2, STEAP3, CCDC171, JRK, PLEKHO2, PWWP2A, QNG1, NQO1, SRP19, RBX1, RPS27L, PEX5L, SPG7, MRPL13, MLLT3, PLCD1, TCEA2, DHRS2, BLTP2,
C1QBP, HSPB1, ACADL, TTC32, PRXL2C, AURKAIP1, ITPR3, CLTA, SOCS4, PSD, PSPH, NPLOC4, NEDD8, BBIP1, RAB18, CPA4, RBFOX1, EFNA2, LRRFIP2, HUNK, ZNF496, SLC52A2, INO80B, POFUT2, MOB3A,
CAMK2N1, PCTP, HPS4, NDUFAF6, SMIM15, TRMT1L, LCN8, HMCN2, TMEM170A, MSH3, ADIPOR2, GADD45A, MTOR, PPT2, MED20, ORAI3, ATPSCKMT, DNAJC2, HDDC2, NEK2, VAPB, WFDC3, MPND, SH3BP4, ABCB6,
LSM14A, MAP3K8, INTS2, LAMC1, MLXIP, CEP192, C11orf96, NUP98, TSACC, IMPDH1, TASOR2, H2AC4, ZNF32, SERGEF, SH3TC1, ALDH2, TBC1D24, ASXL2, ECT2, SUFU, CCDC120, DDX50, NUCB2, STXBP4, ZNF581,
ITPR2, KPNA4, WDR73, CSNK1D, GFI1, ZNF57, ISY1, AFG2A, FSD1L, STK24, CLASP2, SLC30A6, ENO2, YTHDF2, RIBC2, TONSL, RBBP4, FSAF1, PNPLA2, KCTD10, RNF123, CXCL8, DZANK1, SMYD3, RGS19,
PRKCI, PJVK, BUD31, VKORC1, IQSEC1, RTN3, ZFAND6, SURF2, METTL5, DAZAP1, SERPINB6, G6PD, ZSCAN32, VPS9D1, GNAI2, TRIM33, RPAP2, RPN2, MRPS31, KATNAL1, SLC25A30, NOL4L, BAG3, IRF2BP2, SETD1B,
MTHFSD, MRPL34, SRD5A3, CCDC40, ABCC11, SLC7A6, MITD1, MRPL28, ARHGAP33, PSMG3, EIF4G1, EIF6, DLL1, MTIF2, LARP7, FCGRT, TBC1D14, EEIG1, LRRC26, RALB, TLCD3A, SLC26A2, DYNLT2, TNFRSF18, KRTAP3-1,
SPOPL, TMC6, RRAS2, LAMP1, FUT4, FKBP15, PPP5D1P, ZIM2, GRINA, MADD, FUT8, ZNF839, IP6K1, MKNK1, RRBP1, PCLAF, RBM39, DHRS4, ZDHHC16, POLE3, PARM1, MYBBP1A, RASSF10, POC1B, DERPC,
CYTH2, PVR, C21orf58, BMS1, LOX, ATRIP, BMI1, MBD6, EIF2B4, HOXA1, PEX2, ZDHHC6, ARFGAP2, CACNB3, CCNL2, POLR2B, CCNG1, ALDH4A1, GAL3ST1, NECTIN3, DYRK1A, GPRC5C, TCP11L1, SH3BP5L, MLLT10,
PTPN21, ASMTL, SUZ12, BMP8B, TAGLN, MPI, TMEM223, AP3B1, RING1, NR3C1, NKX2-8, LAD1, HDHD3, SENP1, ALYREF, PRIMPOL, ABCB9, ETNK1, NAGLU, IDE, SLC27A4, MKI67, SRRM4, ATG5, TEPSIN,
ZBED4, PAPOLA, RAB7A, PISD, PIGT, RIPOR1, CPSF4, AFF4, DHRS13, CABLES2, KDM3A, UBE2C, TMEM134, NONO, ULK1, IPO11, CSPG5, USP42, CDC42, DMGDH, SCRN2, CCNYL1, RNF13, SCLT1, ABCG2,
TOP2B, EZH2, C9orf85, TRAK1, KIF26B, YWHAZ, SMAP2, C8orf82, ZHX1, SLC37A1, CTSB, RBM33, ASCC2, HDAC3, NRBP2, PXYLP1, DEPDC1B, SDF2L1, YIPF2, NRSN2, NADSYN1, RAPH1, SESTD1, ADAT3, MYO15B,
CARNMT1, GORASP2, ZSCAN9, ELOVL5, FAM133B, MCCC1, TRAF3, PRPSAP2, KRTAP2-3, EFL1, MAFG, JUNB, PPP1R13B, VEGFA, TRAPPC11, ERICH1, TEAD1, TUBB2A, INPP5D, PPP1R3D, SNAPC3, SLC5A6, CYP26B1, SIRT1, THOC7,
PMEL, NCSTN, FAM161A, DGAT1, PDCL3, SPESP1, THOC6, TEAD4, MALT1, RHBDD1, CRABP1, LGALSL, FOXJ3, SYCP2L, NUDT21, PCNA, CLYBL, ZDHHC11, MARCHF1, ELF2, PRPF19, RBM26, CCDC32, SNRPD3, COMMD5,
ACADM, FEN1, RHBG, ULK4, ATP5MC1, NRG1, ZNF497, KLHL36, TM2D1, RAC3, UBE2L6, NECAP1, CKS2, KATNB1, CABLES1, SERPINF2, URGCP, EMC8, CAPRIN2, SFT2D1, KLC4, GNPAT, ARPC5L, SPECC1L, NTSR2,
SESN1, DCLRE1A, DGKQ, UBE2E1, KNTC1, SH3PXD2A, CELSR3, INCENP, ARHGAP44, DYNLRB1, PFDN6, HELLS, RASSF4, ALPK2, RNASE11, ANGEL1, SYVN1, KRT10, ACAD10, LSM14B, DEAF1, DLD, COX17, YPEL3, RSRC2,
STK17B, ECD, DCXR, LYPD6B, KIAA1586, ADAMTS14, IMPA1, UBA3, BKGD, OSER1, SUN1, ROBO4, RAB12, YLPM1, PAOX, SMG6, MTA3, NAA50, SRRM2, CDC42EP1, ATN1, VASH1, MBP, HOMEZ, RPL14,
VSNL1, CPNE2, PDXK, CCDC186, ZBTB20, PLK3, ZNF436, CDH1, RTEL1-TNFRSF6B, LMNB2, TRIP13, HYPK, AKR1D1, FAHD2A, RPL19, CEP131, C15orf40, ACTG1, DYNLT4, DOHH, EXD1, RILP, ARL8B, HERC1, GLS,
KIF20B, TUNAR, TCF4, ERF, MCM9, SEH1L, EEF1AKMT4-ECE2, TMEM135, OGDH, MNMIP1, RBM48, CCN2, ITGA2, FEZ2, DHX9, ZNF653, MTNAP1, ANGPTL8, COL6A2, PIGC, CPEB2, PTP4A1, ZNF576, NPTN, HGFAC,
PDS5B, EPC2, MKRN2, INPP5F, PEX11B, SUGP2, GATM, CLDN6, ABHD18, TNFSF13, LIAS, SNTG2, DPCD, ELOA, ZFP36L2, OLFML3, MCMBP, TAF8, ODC1, ITGA1, LIG4, ZNF768, FAT1, ZZZ3, PITX1,
TCAIM, FAM53B, AIMP2, ERMP1, MRPL27, NKTR, MEIS2, TBX2, SPNS1, FRMD3, C18orf21, TIPE1, ATP5PF, ARL3, YIF1B, TCIM, ARPC4, IRF2BP1, AHI1, TRAJ10, TLE5, REXO4, UBE2B, ARHGEF38, HNRNPA0,
RPL7, DNASE1L2, BDNF, PLXNB1, NPPC, AKAP9, SRBD1, MCM3AP, UBFD1, ROBO1, REXO5, P2RX4, SNX5, CARS2, CCDC82, FBXO41, MRPS27, EI24, STAT5A, CHD2, NKAIN1, SOCS7, MESP2, CRLF1, SHB,
NPM3, PIK3CA, BRMS1L, PDCD5, REPIN1, NBN, ZNF267, PIP4P1, STOML1, TEN1, DUSP7, ADNP, KDM8, AMN1, ZNF143, CNGA4, CLCN6, DHDDS, AMACR, VMA12, NPM2, CDKN2AIP, NAA35, BCL9L, WEE1,
DPP4, MITF, TXNRD2, FGF8, FANCC, SEC11C, MATR3, STX11, APOM, PSMD6, NUP35, PON2, GDF15, FBXO10, TMC7, COPS3, PGK1, BTBD17, SNF8, NSD3, EIF1B, MPRIP, SMARCD1, TRIM35, ZNF408,
NFKBIZ, AEN, TEX10, DSC2, PRKCD, SQOR, MTHFD2L, METTL25, ATXN1L, PIAS2, ABL1, WNT4, CPNE8, ABCD3, CEP135, ZNF470, ZNF786, SPATA13, PPP2CB, NOL7, HES6, RUFY3, FXYD7, MAST4, SFTA2,
CCDC150, SLC39A14, ANKRD37, ARIH2OS, BPHL, SELENOW, PER1, TPI1, LNX2, PARP4, ZNF189, SRXN1, SYBU, SIN3A, ZNF207, KCNG3, ARL6IP6, SF3B6, DDX55, OSBP2, ARHGEF12, ARHGEF17, INTS6, MGRN1, ANKRD9,
NOVA1, ZNF596, DNAI3, ADAM15, LSR, GINM1, MTG1, NOP9, NEO1, UBC, RPL37, DDA1, ACOT1, CRACD, ARHGEF2, DPY19L3, CHAMP1, IRF1, SHARPIN, MORF4L1, SF3B1, ZC3H18, POLI, CCN3, ARHGAP5,
SYT5, RANGAP1, LTC4S, MLF2, SALL2, ZNF564, ARID1A, C1orf198, SHH, PDCD2L, GPX4, AURKB, RARA, ARPC4-TTLL3, KSR1, PKP4, TRIB3, HMG20A, ELSPBP1, DENND2B, ACOT8, CARD19, VXN, PCMT1, NSMCE2,
KAT6B, PRR5, MAP3K11, SFT2D2, IFNAR1, SSTR2, CUEDC1, BOP1, UPK3A, RBMX, VPS37B, TMEM69, TSGA10, SNX11, TEX9, EGR1, TTC21B, BNC2, ZNF860, AHSA2P, PPP1R12A, MYBL1, MEX3D, C1orf94, TXNDC11,
ZNF879, PRRT3, HDAC2, DUSP15, FBXO11, TMEM237, USP30, CHERP, FKBP10, PHACTR2, DNMT3B, GSS, KIF2A, BFSP1, SYS1-DBNDD2, ST7L, TRNP1, PGBD4, PSME2, DENND3, FBXL12, BLOC1S5, USE1, ZNF853, ETV4,
COMMD2, CCDC85C, COLGALT1, ARF5, THEM4, PEG3, LSM5, RHOG, TRIM15, WDR90, NDST1, SLC25A21, PHLDB1, HSPG2, NUSAP1, DCUN1D4, MFAP4, STEAP1, SRRM5, ZBTB25, SRSF9, TMEM33, TECPR2, SOBP, HSPA1B,
VWCE, ZWILCH, ZNF583, IBA57, UBTD1, SERTAD3, TMEM65, TRAM2, FAM13B, C2orf42, HSPB6, MRPS30, MYG1, TSSC4, RPL28, ANKRD40, AZI2, CRYZ, PBX3, TTC19, CDKL3, ARHGEF16, MRPL15, SHOC2, HNRNPR,
BTBD9, ZNF292, ZNF623, CDH2, DALRD3, CFAP298-TCP10L, TNIK, WWOX, FHOD1, MAP1B, SENP2, ROBO2, C1QTNF6, WDR53, AP3S2, MYCBP2, RPS10, KIF3B, PCNT, C19orf53, RPS8, STX8, AS3MT, FBN3, DCAF16,
SACK1A, RAB11A, CCDC169, SLC31A1, SLC39A4, ZNF721, PLPPR2, PPP1R3E, RPL26, IRGQ, MYCL, SUGP1, PROSER3, VAV3, CTDNEP1, DENND6A, DDX23, CHMP6, ATP5MC2, ENTPD4, SSRP1, TMEM74B, TMEM25, MAFK, PLGRKT,
STK31, C22orf46P, ZNF621, P3H4, FOXM1, BLTP3B, PSMC5, SREBF1, MXRA8, IZUMO4, ZNF385B, GMPPB, DNAJC30, L3MBTL1, CIAO2B, FAM161B, LRATD1, CSNK1A1, ID1, VEGFB, NMRAL1, PALB2, RBM14, TMEM97, PYCR1,
BMP2K, PROCA1, HDAC11, PDLIM5, NECTIN2, MAP3K3, CHKA, CFAP184, PSMD3, LGALS8, ZAR1L, MAP3K7, ATRAID, NOMO1, THAP7, ENTPD2, BLCAP, MOGAT1, SPACA9, FAM131A, NPW, ANXA7, ALG5, ZGRF1, VASP,
DENND2C, DHX16, TANK, SGO1, ASB7, ANXA6, RPS19, NR1H2, RTTN, IDI1, SSC4D, SENP3, TFAP2C, PIK3R1, NT5DC2, KRT18, ACP4, WWTR1, GPNMB, CYS1, LUC7L3, SLC35B2, PRKAR1A, WDR5, ALLC,
BAHCC1, SRSF7, RSPH3, TNFRSF10B, SCAP, POFUT4, KMT5C, GOLGA7, AP3B2, LONP1, SCAF1, NUDT4, CDC42SE1, WDR27, SUPT7L, LARGE2, COX5A, LHX2, CHCHD6, TMEM214, IFT56, GATAD2B, ARL16, ARIH2, ZNF501,
TRIM71, CCDC3, MEF2B, NDUFS1, AHCYL1, HERC3, MAP2K2, CACNB4, ENC1, BBOF1, MROH1, CDHR2, PXN, AANAT, RGS5, PRRG2, STX18, MICAL3, BICD2, PPIA, SH2D5, CLTB, DNM2, CDC37, RAE1,
GFER, C1orf53, UBXN6, GRHL3, CNOT6, USP22, KMT2E, CPSF4L, PLA2G7, LYPD6, ZBTB7A, PDE6D, WDR33, ADPRHL1, CMBL, MRPL35, E2F8, PARN, PIPOX, HSD11B1L, CHRNB1, H2BC3, PDHX, CSRNP1, F8,
GLB1, PPFIBP2, GPR155, AK2, ZCCHC24, RASAL1, SLC25A23, POLG2, MUS81, C7orf25, MATCAP2, ZNF362, SH3GLB1, SNRPB2, VPS33A, FZD8, TRDMT1, ZNF276, NCBP3, EXOSC8, RHOF, NEDD1, CLPB, DLX2, NUFIP2,
DNAJC4, TOP3B, STXBP3, RFK, SEC16A, NME4, MRPL24, MTHFR, STK11, PCSK7, ZFYVE1, MTA2, TMED1, EME1, MRPL14, AAAS, CYFIP1, VIPAS39, KIF3A, H3C1, PLIN2, HDLBP, LZIC, UBE2G2, ZNF689,
PPP4R1, CIAO1, PPP1R16A, NKD1, SLC26A6, UCKL1, SLC25A10, MAP4K3, GLB1L, PRAG1, SMAD1, PYGB, USP2, TPP2, RPS6KB2, KIF26A, EVA1A, KIAA1191, ING1, PPP1R16B, ZFTA, LMO4, PDZD8, TTC28, CSTA,
IGF2BP3, MPDU1, CYP2W1, ANKHD1, CLDND2, SMIM10L1, PRKD3, EIF1, DGKE, GPSM3, HPS1, RPS6KA1, LETM2, APIP, DGKH, VSTM2L, PCBD1, PKDCC, GLDC, C14orf119, CCDC43, CSPP1, CDK16, OBSL1, SIDT2,
CAMTA1, GSKIP, ATXN3, NDUFA11, FUS, NUMB, MRPL33, BLOC1S2, MOV10, ANKIB1, CCDC137, TMEM127, VARS2, CA14, FGFR2, NMRK1, ALAD, ITPRID2, RANBP1, TRA2B, CDC73, STAP2, ARMC7, EML6, GGPS1,
ANK2, NXT1, PNRC2, THAP4, ACTB, ANKRD13D, COL4A4, BIVM, HELZ2, MVD, PDCD10, DPH7, SLC25A19, NET1, CXADR, TPD52L2, NOL10, PYURF, BTG1, SAR1A, LYRM4, RCC2, WASHC2C, PARP16, ODF2,
SSC5D, TSPAN4, JRKL, NSMCE4A, DCAF11, RSRP1, AP1B1, ZNF644, CATSPERZ, RBBP5, ABTB3, CDC42EP2, EZH1, BUB3, FSCN2, LRIG3, ZNF423, SMYD2, SCYL2, CCT7, NF1, SLC38A7, SNX25, C6orf62, PTMA,
EDC4, INPP5A, SOCS6, USP1, SLC12A8, TMEM181, VPS54, SLC25A28, G3BP1, SNAP47, TSC22D2, CFAP298, KLHDC10, LCMT1, PDE10A, PPP1R1B, MYEF2, KANSL2, CEP164, PGAP6, PTP4A2, TMPRSS9, MAP3K20, CPT1A, AMDHD1,
REV1, OSTM1, PPTC7, ADSS1, NHLRC2, AKT2, MGAT2, GNPNAT1, ATG3, SYPL1, LRP2BP, CSK, TPRKB, NIT1, LEMD1, SLC41A2, AHNAK, NUF2, CEMP1, KAT7, DUSP3, FAM174C, B4GALT4, B4GAT1, MIER2,
GDI2, SUDS3, DIDO1, PAWR, NCOA5, ONECUT2, HEXA, MRPL18, MLYCD, DLC1, TSNAXIP1, DNAJB1, OSGIN1, DPP10, SIRT3, OGFR, ACAD8, BUB1, MAT2B, DNAJB14, GRB2, MCM4, IFI27L1, GUSB, SLC47A1,
GCC2, RBCK1, SLC22A5, KIF13B, POLR2D, ESF1, PROS1, NT5C1A, RPL13A, RASAL2, RUNX1, RALGAPA2, ZNF565, F2R, LIPT2, GMEB1, PHRF1, TNPO2, FGFR3, ZNF749, IPO7, ATAD3A, LRRC8B, IFT80, ZNF512B,
REST, DGAT2, ID2, POLR2C, HASPIN, SFT2D3, EFCAB7, KHNYN, RAB3IP, H2BC26, CIMAP1B, MORN1, PEX19, COG3, FAM120C, RNF126, SHOX, ZSCAN16, KCTD5, BTG2, METTL9, ZNF579, LTBP4, JMJD6, FBXL6,
PPP1R7, ATOX1, SS18, ATF3, RTN1, NAA20, MEIS1, ADAM10, LBR, RCAN3, FBXL5, TYW2, AMH, TCFL5, FOXN3, TNFRSF19, CNOT8, C1orf50, EMC9, UBL3, PTBP1, XPO5, B3GNT4, RPS29, KPNB1,
PIGL, TESC, NAA15, GUF1, SAMD13, PEX10, VPS29, CKAP2L, CYB561, SLC61A1, CCND1, RTKN2, TIGD6, HOXD1, CHCT1, TXN2, RWDD4, EIF4E2, EIF5, PYROXD2, DUSP19, ZMIZ2, FIP1L1, CCND3, SRGAP3,
URB2, ST3GAL3, CADM4, SLC9D1, ERC1, PEX14, ACOT13, PLPP5, MTHFD1, TTLL6, MAN2C1, CCDC102A, C17orf100, YAF2, ATP6V0A1, MIPEP, ABHD5, LRP10, C1orf174, COMTD1, BRF2, SLC35A3, ANP32E, HRK, RGL1,
FYTTD1, STAG1, FOXJ2, SLC75A1, SETD5, TRAF6, TANGO2, DPP7, CCDC142, USP33, ANKRD11, TRIM23, TMEM253, GDF5, CCDC112, HSP90AB1, GMNN, SNX29, SMIM8, C17orf75, DNAJC5, TMEM183A, POGLUT2, PLXNC1, KBTBD3,
PSMB10, CCNC, UGCG, SMC4, DAP3, EPDR1, SRF, UBXN4, GPHN, TBC1D7, NUP188, ARHGAP42, VAV2, IL4I1, LRP6, CLVS1, MEN1, DGCR6L, TMEM71, RTN4, ENTR1, PXMP4, VPS25, STAT1, SSR4,
EIF3L, DNTTIP2, CTF1, UFC1, ACADSB, NCOA7, CRBN, TRAF2, ATP6V0D1, SPATA24, DNAAF8, EEF1B2, INPP5B, CABIN1, FASTKD5, COQ2, SNX8, SZRD1, HROB, ENKUR, ZNF319, CHAC1, RPL3, PIWIL4, WWP1,
TMEM179B, MAPKBP1, VDAC2, ABHD3, SCAF4, HK1, ACP2, TRAV30, METTL21A, SMPD1, SEMA4F, CELSR1, PLTP, DAD1, PRR11, ZNF547, ZNF181, RNASEH2B, ACBD4, GLUD1, GPC5, ADPRS, MCOLN1, PRKACB, ISG20L2,
LRRC8A, PHB2, NDUFS6, RPL18, SNAPC5, OSBPL1A, LARP1B, PARD6B, NAGPA, PNKP, GRB7, FNDC11, POLR1G, TRAJ7, HSPA4L, SLC48A1, ZNF577, PDLIM1, SIRPA, LCK, SNRPD2, TMCO1, POLR2H, ARMC1, ADAMTSL1,
WAPL, PCYT2, DHRS7, MAP3K7CL, BTBD7, PRPSAP1, CHIC2, RXRA, A1BG, DPEP2, POLR2A, PDK4, ISM2, PLPBP, SAR1B, PSMD4, PCGF2, TCF12, CCT6B, E2F7, GCGR, PRR29, EXOSC3, PATZ1, RAB22A,
CUL4A, BRCA1, C5orf15, DPP8, LSM1, CAPN7, GRHL1, ADAMTS4, RAD23A, NDEL1, CALD1, HSPD1, PFKFB3, WDR25, DIP2A, EEF1E1-BLOC1S5, RPS9, HIVEP2, LSM6, FAM3B, MALSU1, FAM81A, DDIT4, RPL36, LRATD2,
TPMT, PRRG4, SLC7A7, MXD1, EMILIN3, ACSL3, CMAS, NCALD, MTMR2, ERVK3-1, AGL, THEM6, POLM, ZNF639, ZMYM4, ATP6V1G2-DDX39B, ZFHX3, HARS1, APOB, PSTK, CD99, ZMYND15, BAG5, UBE2W, GNPTG,
MPC2, HERPUD1, FRAS1, LIMCH1, C5orf67, PTGDS, TRIM4, SELENOI, RMC1, SCRIB, HNRNPL, HDAC1, ADAM11, AFF1, PTPDC1, GPHRA, PSMD2, OGFOD3, NLGN1, C21orf91, ATAT1, RHCE, POC1B-GALNT4, FRMD5, ATP5F1E,
CES2, PHF21B, BSG, ORMDL3, CAT, TRUB2, NEIL2, POLDIP3, PUM2, IMPACT, ARID4A, PPIF, STIM1, ACAT1, ABCG5, TAF5L, IFT46, GPER1, WHR1, NLK, BAZ1A, DCTN5, ELP1, ST8SIA5, TXNRD1,
TOMM20L, PRKAA1, MIPOL1, AP3D1, ACAA2, ZNF391, IVD, IFT38, TNS3, HSPA5, RAG1, PRDM2, ZC3H12A, GDE1, CCDC77, E2F2, SMARCE1, ABAT, S100PBP, SNX1, RHOT1, KCNAB2, PTPRN2, ZBTB26, DICER1,
CLHC1, LRRC23, ZNF74, SRGAP1, YWHAE, ZNF598, KRR1, IK, SUPT16H, RPS6, ACP1, ZFHX2, XPOT, SLC35H1, INTS10, CDC42BPB, ZNF563, OGDHL, NTN4, PACS1, CIC, CYBA, ZCCHC9, TBC1D30, PRR4,
FBXW8, ICE1, NPRL2, PPP1R15A, CHCHD7, MNT, FLII, SNTB2, FKBP2, CDK6, GOLIM4, MAP3K1, HHIP, GBX2, RHOA, ABCF1, STMN3, NIPBL, ZEB2, KLF15, PDLIM7, SLC25A35, CKB, ZNF792, HSPB9,
HNRNPC, FBF1, CTDSP2, PHF12, GON7, LRPPRC, TMEM63A, RSPH14, USB1, NHLRC1, MFF, TCEA3, EXTL3, PSMC3, GPR108, FAM120AOS, IQCK, NTN1, DEDD, NSMAF, TMX3, CYRIB, PRPF40A, ALCAM, ELANE,
NCBP2, NEK6, EPHB4, MRPL54, MED6, PTCD2, TBX3, ZNF384, MTDH, TTYH3, BSDC1, XRN1, ARSA, IRX3, TRIM41, GLRX2, SH3YL1, CLU, CNP, MAVS, DDX56, WNK2, PRMT7, ASH1L, EXOC3,
DROSHA, HMCES, BROX, ETHE1, SPTAN1, EEF2, ABCA6, TBC1D31, IKZF4, CMTM6, RRP8, WBP1, SCAMP1, WSB1, BRPF1, LYPLA1, TTC7A, COG8, TRMT10C, TLK2, KPNA2, TMEM11, CSNK2B, PTBP2, CCDC117,
GCA, SARS2, ST13, ZNF217, NR4A1, WRNIP1, GPX3, SHC4, ARHGEF11, UQCC1, SYMPK, NAPEPLD, CHID1, UBE2H, PARK7, RNASEH2C, ZNF516, SKIDA1, SDCBP2, NR2F2, PLA2G4B, STYXL1, RABAC1, INAFM1, ZNFX1,
CLIC5, EFNB3, GALNT4, PRMT3, PGBD1, ARTN, USP36, UBE2S, KATNA1, FAM222B, BRPF3, GSN, BCL2L11, SEPTIN10, CCDC88A, ACY1, ZFYVE9, NCOR1, GABPA, ABITRAM, UPP2, IFNLR1, CCT2, RFLNA, KIAA0408,
SCARB1, RAB5C, HEATR3, NOSIP, SOD2, TMEM64, SET, TLE1, ZFAND3, MBD5, RPS3, PKN1, HACE1, CAB39L, OSTF1, ALG11, SERINC5, MT1G, NREP, NUDT7, ZNF770, COQ10B, NUDT14, AKAP8, AKAP12,
ARRB2, CCNT1, NKX2-2, POLR1D, CDK10, GID8, DNAJC1, SCOC, DCPH1, DNAJC25-GNG10, DHX33, SNX24, RNF130, MAPDA, NSUN6, PTPRG, FNBP1L, PIGH, GOLGA8B, GLIPR2, CRYBG3, SHC1, FAM50A, KDM5B, CHD1L,
OSGIN2, CTTN, VPS13B, KIF3C, PARP1, DRC5, PLEKHA6, HEBP2, MTMR7, MDP1, MCF2L, DCAF6, TUBGCP3, NFIB, ELF3, LHX4, TMEM198, MMP11, KIZ, DCTD, FBXO24, MAPK8IP3, DLX4, MICALL2, MIMS1,
AMFR, TBC1D19, CEP41, DSTYK, L2HGDH, OAT, GADD45B, CCDC14, KDM5A, CLDN16, SLC38A6, MED23, PLEKHO1, BCCIP, PDZRN3, CAMK2N2, STC2, GRPEL1, ADPGK, HYAL2, WSB2, RUSC2, TRIM8, DHFR, UNKL,
SH3GL1, PPP3CA, FAM47E, MAP4K5, DUS2, PRDX2, CHD1, ELMO2, PDXDC1, CDC16, LDLRAD4, SLC38A10, TGFBI, NIM1K, ACKR2, PTTG1IP, ZSCAN30, NUBP2, DNAH2, MAP4K2, BIRC6, MRPL30, LCAT, FANCD2, RGL2,
MSMP, SMPD2, CHCHD4, MED31, CPQ, OTX1, PPP1R2, YAP1, ORC4, ADHFE1, PHYHD1, HEXB, MARCHF6, SCD, DOCK6, FAM114A2, ZACN, PARP10, PDF, SPRY4, BRD9, HAGHL, PEX1, BZW2, HNRNPH1,
TRIM5, TMED5, RPS23, ADGRF3, BIN3, AAR2, MZT2B, GSDMD, SRR, MAU2, EIPR1, SMNDC1, MBNL1, ARPIN, HPCAL1, ZCWPW1, ZNF709, IKBKB, ATG4B, MRPL3, EMC7, CLK2, ZBED8L, OSBPL6, HSF1,
PSD4, TMEM259, FASTKD3, TSR3, DENND5A, MIDN, IFRD1, VRK2, CALCOCO2, NUDCD2, MTA1, IL5, CSF1, LAT, MIOS, MADCAM1, CYB561A3, NBEAL2, RGS12, KALRN, KRIT1, SLC26A1, MDK, SLC17A7, ZNF641,
MTF2, TOP2A, SHPK, CCDC47, SLC18B1, EML3, MRI1, RBM34, STX5, SMIM29, CAMTA2, HSD17B12, CDPF1, ZBTB48, KAT8, SEMA3B, HTR3D, SPATA18, PTS, USP39, TEFM, SLC5A11, PLCB2, SLC39A1, CRAT,
CDC42SE2, SLC30A7, KCTD7, MEGF9, CLPP, ATXN10, SCYL1, ADD1, ASPSCR1, RNF38, SPATA2, IMMT, MT-CO1, ENGASE, GCNT2, CEP68, IARS1, UPP1, IL6ST, TSHZ3, PRELID2, BARD1, TBKBP1, CRTC2, SNX27,
ZNF335, SEC62, ARRDC2, RNASEK, MRPS5, PGM2, ATP5MF, C8orf76, MRPL58, EIF2B1, SLC8B1, NOXA1, TPRG1L, ANAPC11, ATXN2, BEGAIN, CCK, ANTXR1, XKR9, ELF1, NEU1, MRPS24, GLYCTK, RRM2, WDR24,
AMN, EEF1E1, TOP3A, GAB2, TBC1D1, SHTN1, CMTM3, KLHDC8B, ATP2B1, GPBP1L1, SND1, CTIF, USP14, MIMS2, ZSWIM3, WDR4, DLK2, CIBAR1, GXYLT1, MPC1, CBLN3, PRKCQ, CD55, SLC15A4, ZMYM5,
MED8, C2CD2L, MPLKIP, TMUB1, FADS2, OCLN, C16orf95, TACC2, DUT, IQCE, USP34, MORN2, ATL1, LGALS1, FIZ1, KMT2B, RICTOR, TAF6, RPL24, KAZALD1, FAAH, ISYNA1, LDHB, NUDT6, ODR4,
SLC39A3, THRA, UTP3, TDG, TUBA1B, SLC39A6, MATN3, THBS4, CDKN2C, SNX15, TOMM6, KLHL8, VPS26C, COX7A2L, SFSWAP, SNRPA1, INTS3, DENR, THUMPD2, CSAD, NBEA, TJP2, CASP8, ETFB, CNNM4,
LNPEP, RAB24, NF2, BAP1, MOB1A, PLEKHD1, PPP6R3, USP53, GOPC, CLTC, SOHLH2, N4BP2, TMEM186, STARD7, CAMLG, PPM1A, GSK3A, TSPAN9, NUDT2, DDX3X, C6orf136, RNF187, CRNKL1, SAMD15, SBK3,
TAF1B, TBXAS1, ATXN7L3, RESF1, LAMA5, TMEM51, LARP1, CCNDBP1, PPAT, RHBDD3, FGFR4, TARS3, DEPDC5, RFC2, MATN2, ANKRD13B, HECW1, DUSP22, COL27A1, SHANK3, BLOC1S5-TXNDC5, CCNY, BRI3, HHAT, PRR3,
MRPL50, TRAPPC3, GPT, LTBP1, C19orf48P, MED12L, ANTKMT, WDR83, RNF149, SNX33, SLC4A7, FAM20A, TXNDC17, HERC5, CDV3, DCAF17, RPL7L1, SPATS2, XRCC3, HNF1A, MAP1LC3B, FAM193A, CHMP3, NR4A3, CCDC9,
NDFIP2, HMGN1, USP38, ZBTB18, TRAPPC4, GLIS3, PRDM11, MEX3A, H2AZ2, FAN1, U2SURP, ELP3, POFUT1, SIK2, CTPS2, FERMT2, RBM28, ESR2, JUN, ZNRF1, CCDC122, TSHZ1, RAP1GDS1, ACSF3, NR5A1
